Organism: Xenopus laevis
Source: Gene Ontology annotations
Aspect: biological process
Evidence codes: IEA electronic annotation; ISS sequence or structural similarity

Genes annotated directly (1):
- garem1.S (GRB2 associated regulator of MAPK1 subtype 1 S homeolog): acts upstream of or within, ISS; IEA

Genes annotated directly: acts upstream of or within, IEA (5):
- crkl.L (v-crk avian sarcoma virus CT10 oncogene homolog-like L homeolog)
- crkl.S (v-crk avian sarcoma virus CT10 oncogene homolog-like S homeolog)
- garem1.L (GRB2 associated regulator of MAPK1 subtype 1 L homeolog)
- pde8a.L (phosphodiesterase 8A L homeolog)
- pde8a.S (phosphodiesterase 8A S homeolog)

GO term: positive regulation of ERK1 and ERK2 cascade
Any process that activates or increases the frequency, rate or extent of signal transduction mediated by the ERK1 and ERK2 cascade.
Identifier: GO:0070374
Synonyms: positive regulation of ERK1 and ERK2 signaling pathway; positive regulation of ERK1 and ERK2 signalling pathway; positive regulation of ERK1/2 cascade; up regulation of ERK1 and ERK2 cascade; up-regulation of ERK1 and ERK2 cascade; upregulation of ERK1 and ERK2 cascade
Parent terms: is a positive regulation of MAPK cascade; is a regulation of ERK1 and ERK2 cascade
Regulates: positively regulates ERK1 and ERK2 cascade
